Organism: Homo sapiens
Source: ChEA3 tissue library, urinary
Content: genes co-expressed with the factor in samples of this tissue

Co-expressed genes (300):
SUMO2P17, CTD-2554C21.1, C19orf48P, AD000671.6, WRAP53, RFESD, RP11-475E11.9, RP11-178C3.8, ZNF324B, RBMX, ETV2, REXO1L12P, RP11-540D14.8, RFPL4AP1, NMNAT1P5, PMS2P2, AL022578.1, U91328.2, IGLVIV-65, FGF6, AC004066.2, RPS3AP41, OR52J2P, Z95114.7, CH17-39B16.2,
ZSWIM2, RPL12P39, PMS2P7, RP11-49P4.7, MAGED4, RP11-493E3.2, AC104389.2, SPATS1, ZBED8, DIRC1, RP11-262M14.2, GXYLT1P2, LA16C-306E5.1, RP11-257K9.8, RP11-109L13.5, USP12PX, RP11-76E16.2, RP3-468K18.7, RP4-575N6.2, SAXO1, RP4-808O4.2, RP11-1099M24.8, CTD-2192J16.24, CYLC1, RP11-119H12.5,
ABCB5, RP11-24M17.5, RP11-342F17.2, RP11-66N5.2, BPIFA3, TMC5, FAM221B, CUL1P1, AL358852.1, HSPE1P5, HES7, RP11-481H12.1, RP11-529A4.12, CBX3P9, PPP1R26P4, GOLGA6B, SNHG32, RAC1P1, MTND2P16, ANKRD34A, RP11-201K10.3, RP5-890O15.3, RP3-407E4.3, AC005559.3, MADCAM1,
PAGE4, UST, RBM14-RBM4, TRO, ZNF628, AP000857.2, MARK2P6, TRAV13-2, AC009517.2, SETP5, RP11-435I10.5, CTD-2560C21.1, RANBP1, RPL23A, CENPCP1, HES5, CLDND2, OPALIN, RP11-701H24.9, TTC33, LNP1, NOP58, C2CD4B, RPL21P120, RP11-229P13.27,
DKC1, MRPL55, LIN37, MTND4LP30, H3C6, RP11-584P21.4, H2BC6, FAM90A17, AC078899.3, SEPTIN7P9, TCF3P1, CYP11B2, RP11-236P24.1, RPL21, KNCN, DBP, RP11-490H24.5, CCAR1, PDGFRL, C12orf57, AKAP3, CDKN2C, GNL3, C19orf67, Z83313.1,
TPMTP1, PROCA1, CDC5L, MEX3B, AC104389.1, TEX22, UBAP2, TMPRSS5, RSPO2, PITX2, EEF1A1P33, RPE65, ZNF75A, HYAL3, HSPB3, INHBC, CCNK, COQ10BP2, PABPC1P12, MAB21L1, CTC1, RP11-345J4.3, CTD-2006C1.13, SLU7, ING1,
RP11-196G11.1, CFAP77, CTD-2553L13.7, BRME1, GPR62, IL17D, SHF, NDUFS7, TMEM253, PRCC, RP11-210K20.6, FAM86GP, ATRIP, CETN3, CTD-2021A8.2, FSCB, AQP10, ZNF565, SDR42E2, RAD51AP1, SLC16A14, CBLN1, COMMD3-BMI1, DPY19L2P3, FDXACB1,
CYB5D2, FAM163B, PHB2, DEFA3, H2BC7, CDNF, CTD-2515H24.1, SRP68, H4C9, AC018892.9, C19orf44, CTD-2105E13.6, HOXA10-HOXA9, CTD-3222D19.2, MORN5, PRDM8, WIF1, SLC22A10, EMILIN3, CASP5, TARS2, NCAPD2, RP11-54F2.1, RTL1, RP11-1084J3.1,
MRPS28, RACK1, LMNB1, EEF2, C17orf78, HPGDS, HOXB1, TWIST1, IGSF9B, TBX5, KCNB2, RP13-228J13.5, SUGP1, AGBL5, MPP2, CH17-270A2.2, ZBED8L, BOLA1, AURKB, ZBTB12, STOX1, CA5BP1, SCAND3, CBX2, SNAP47,
HMGB2, RPL4, RNF40, C8orf48, KHSRP, RP5-994D16.12, ELOVL2, SLC10A4, EIF1AX, C17orf67, KLF4P1, MAPK7, SKA2, LHX2, BLTP3A, AC004980.7, SIX1, NKX2-8, CRYZP2, LLGL1, SKIC3, GATA4, TBC1D23, H4C15, SPMIP4,
H2BC15, MED24, CSRP3, RP11-618N24.1, RP11-302B13.1, RBM14, SNRNP200, PTBP1, MCM7, HNRNPA0, PRC1, B9D1, HAND1, IFT57, C19orf73, NPIPB7, DLX4, TTC23, TIMELESS, NT5DC2, RAVER1, CHAF1A, MCM2, LINC02693, RP11-628J14.1,
C10orf88, CTA-351J1.1, DHFR, SNHG33, PRPF19, MCM6, RPP30, TRIM28, CCT3, SETD1A, AC004386.4, POLDIP3, KCNC1, TRIP13, ZWINT, CCT7, TROAP, FUT7, KIF11, CNNM3, UBR7, TMEM237, DNAAF5, FOXM1, RHOQP2

Transcription factor: HOXD12 (homeobox D12)
